Cholestenol delta-isomerase (EBP)
Therapeutic Target Database, clinical trial target

Gene: EBP
Synonyms: Emopamilbinding protein; EBP; Delta(8)Delta(7) sterol isomerase; D8D7 sterol isomerase; 3betahydroxysteroidDelta(8),Delta(7)isomerase
Class: Intramolecular oxidoreductases
EC number: EC 5.3.3.5
Function: Catalyzes the conversion of Delta(8)-sterols to their corresponding Delta(7)-isomers.

Drugs by highest clinical status
Phase 2: SR-31747 (modulator)
